microRNA set: GCUUCCA
Species: Homo sapiens
Database: miEAA, miRBase Seed family mature

microRNAs (1):
hsa-miR-2115-5p
